Organism: Mus musculus
Source: Enrichr library ChEA 2022
Set type: target genes near binding peaks of a transcription factor in ChIP experiments
Resource: https://maayanlab.cloud/chea3/

Genes (868):
Abca3 Abcc4 Abcg2 Abhd2 Abhd5 Abhd8 Ablim2 Abt1 Acacb Acadsb Acbd6 Acer3 Ache Aco2 Acot11 Acot7 Acp5 Acsf3 Acsl6 Actb Actl7b Acvr2a Adam10 Adamts5 Adcy7
Adcyap1 Add2 Add3 Adrb2 Aff1 Agfg2 Agmat Agpat4 Ak2 Akap10 Akirin2 Alas2 Aldh1l1 Aldh3b2 Allc Amdhd2 Amn Amn1 Ank1 Ankrd16 Ankrd40 Ankrd54 Ankrd55 Ankrd6 Ano2
Ano6 Apob Apoc2 Apol6 Apold1 Aqp3 Aqp4 Arf5 Arf6 Arfgap3 Arhgap23 Arid1b Arid2 Arid3b Arl1 Arl15 Armc2 Armc9 Arrb1 Dok1 Artn Asap3 Asb17 Ascc1 Ascc3
Asph Atf7ip Atg2a Atg4d Atg9a Atp11b Atp1a1 Atp2b4 Atp6v0a1 Atp8a1 Atrnl1 Atxn7l1 Auts2 Aven Azin1 B2m B3galt5 B3gat3 B3gnt7 B4galnt3 B4galnt4 B4galt5 Bach1 Bad Banf1
Bard1 Bcam Bcat1 Bend5 Bin3 Blvrb Bmp2k Bod1 Bpgm Brpf3 Bsdc1 Bsn Btrc Bysl C1ql2 Cabp2 Cacna1d Cacna2d2 Cacnb4 Cadm3 Cadps Calb1 Calm2 Calr Calr3
Camk1d Carm1 Cartpt Casp7 Cast Cat Cbx7 Ccdc27 Ccdc88c Ccl17 Ccl22 Ccna2 Ccng1 Ccng2 Cd164l2 Cd244a Cd3g Cd47 Cd82 Cd99l2 Cdc42bpg Cdc42ep2 Cdh12 Cdh19 Cdh20
Cdh4 Cdh5 Cdr2 Cdyl Cecr2 Celf4 Cenpm Cep135 Cep76 Cep97 Cercam Chac2 Chd7 Chrac1 Chsy1 Churc1 Cish Cited2 Clk3 Clta Cmc1 Cnih4 Cnksr3 Ccr4 Cntn5
Cntnap2 Col23a1 Col4a3 Col4a6 Col5a2 Col5a3 Commd7 Coq10b Corin Cox15 Cox8c Cpeb4 Cplx1 Crip1 Cryz Csnk1g3 Csnk2a2 Csrnp3 Ctbp1 Ctsb Ctsd Ctss Cttnbp2nl Cxcl14 Cyb5d1
Ahrr Cyp20a1 Cyp2e1 Cyth3 Cyyr1 Dapk2 Dck Dctn4 Ddr1 Dedd2 Dennd2c Dennd4a Depdc1b Derl1 Dhrs11 Hrh2 Dmrta2 Dnajb1 Dnajb12 Dnajb4 Dnajb8 Dnajc11 Dnmt3a Dohh Dpf2
Dtwd1 Duox2 E2f2 E2f4 E2f6 Ebna1bp2 Ech1 Echdc3 Edn1 Eef2k Efcab3 Efna5 Eif2ak1 Eif4h Elmo1 Emilin2 Emp1 Entpd4 Eomes Ep300 Epb41l2 Epb41l4a Epha4 Epn1 Eral1
Ergic1 Ext1 Ezr F3 Fa2h Fabp3 Fads6 Fam117a Fam124b Fam180a Fam181b Fam184b Fam53b Fam72a Fam78a Fancc Far1 Fbxl17 Fbxl22 Fbxo33 Fez2 Fgd5 Fgf17 Fgf3 Fhdc1
Fhl2 Fig4 Flt1 Fn3k Fras1 Frmd6 Frrs1 Fstl4 Fubp1 Fxn Gab2 Gabarapl2 Galnt13 Galnt5 Galnt7 Gan Gcgr Gcnt1 Gemin8 Gfi1b Ggps1 Gipc2 Glipr2 Gls2 Gltp
Gmpr Gna14 Gnat2 Gnb1 Gne Gnpnat1 Golga7b Gpihbp1 Gpr146 Gpr149 Gpr6 Gpx1 Grap Grb10 Grin1 Grina Grsf1 Gse1 Gtf2e1 Gusb Gypa Gypc Haao Hace1 Hapln1
Has2 Hbs1l Hdac11 Hdgf Hebp1 Hectd3 Hemgn Herc1 Hey2 Hinfp Hint1 Hivep1 Hivep3 Hjurp Hlx Hmgb1 Hnf4g Hnrnpf Hormad2 Hpd Hs3st3b1 Hs6st1 Hsbp1l1 Hsp90ab1 Hspa12b
Htr4 Ier5 Ifi35 Ifnar2 Ift57 Igfals Igsf9b Ikzf1 Ikzf4 Il6 Immp2l Impact Inpp5f Insig1 Ints10 Intu Ipcef1 Iqgap1 Irf2 Irf9 Isoc1 Itga11 Itgb1 Itln1 Itpr2
Itsn1 Izumo1 Jarid2 Jmy Jph1 Jund Kalrn Kbtbd12 Kcne4 Kcnh7 Kcnip2 Kcnn1 Kcnt1 Kctd16 Rbp2 Kel Khdrbs3 Kif13b Kif24 Klf1 Klf13 Klf3 Klhdc2 Klhl25 Klhl33
Klhl4 Kpna4 Krr1 Krt222 Lancl2 Larp1 Lgals3 Lhx2 Lin52 Lipc Lipg Litaf Lmf1 Lmln Lmna Lmo2 Lpcat1 Lpcat3 Lpin1 Lrp1b Lrpap1 Lrrc4 Lrrc8c Lrrn3 Lsg1
Lsm4 Lypd4 Mad1l1 Malt1 Maml3 Man1a2 Map3k1 Map3k4 Map3k7 Map4k5 Mapk4 Mapk8ip3 Mapre2 Mark3 Max Mc3r Mcl1 Med13l Med20 Med23 Meis3 Melk Mex3c Mfap3 Mgat4b
Mgmt Mgst3 Mier3 Mif Mnt Moap1 Pfn2 Mpst Mrpl14 Mrpl19 Mrpl37 Mrpl52 Ms4a3 Msi1 Mst1 Mt4 Mta3 Psap Mtfr1 Mthfd1l Mtmr6 Mtss1 Muc5ac Mxd1 Mxi1
Myh7b Mylip Myo1c Myo9a Naa25 Nap1l3 Napa Nars2 Nav2 Nav3 Ncam2 Nck2 Nckipsd Ncoa4 Nde1 Ndn Ndrg1 Ndrg4 Nedd4l Neil2 Neu3 Neurl4 Nfe2 Nhlrc4 Nkx2-6
Nlgn1 Nln Nmbr Nob1 Nog Npffr1 Nprl3 Nr2c1 Nr2f2 Nras Nrip1 Nrip3 Nrsn1 Nrxn1 Nrxn3 Nsmaf Ntn3 Ntrk2 Ntrk3 Nudt16 Nudt9 Ociad2 Ogdh Oprd1 Osbpl8
Ostc Oxr1 P2rx3 P2ry1 Pabpc4 Pabpc5 Pacsin2 Pak6 Paqr6 Parp16 Paxip1 Pbx1 Pbx3 Pcdh17 Pcdha1 Pck2 Pcyt1a Pdcd6ip Pde10a Pde1c Pde6a Pdgfra Pdha2 Pdia6 Pdlim4
Pepd Pepf Pex11a Pex5l Pgk2 Phc3 Phf12 Phkb Phkg2 Phospho1 Phox2a Pi15 Pik3c2b Pik3cg Pim1 Pip4k2c Pip5k1b Pitpnc1 Pkp1 Plcxd2 Pld3 Plek2 Plk2 Plxdc1 Plxdc2
Plxna2 Pms2 Pnpla6 Pnpla7 Pole3 Polr3k Popdc2 Pou2f3 Pou3f1 Pou4f1 Ppfia1 Ppia Ppid Ppp1r12a Ppp1r12b Ppp1r3c Ppp1r9b Pramel12 Prdm1 Prdx2 Prelp Prickle1 Prkab1 Prkab2 Pros1
Prph Prps1l1 Psmd12 Psme3 Ptch1 Ptdss2 Ptger4 Ptges Ptk2 Ptp4a3 Ptprd Ptrh1 Ptrh2 Ptx3 Pxt1 Rab30 Rab3b Rabepk Ran Rapgef6 Rasa1 Rassf8 Rbm25 Rcan3 Reg3g
Rgl1 Rgs14 Rhbdf2 Rhobtb3 Rhod Rhpn2 Ric8b Rims1 Rims2 Rnasel Rnf11 Rnf139 Rnf144b Rnf145 Rnf17 Rnf185 Rnf19a Rnf19b Rnf216 Rnf31 Rnh1 Ropn1 Rp1 Rpia Rpl26
Rps27l Rragd Rrp15 Rsad2 Rsbn1 Rundc3a Runx1 Sall3 Samd14 Samd9l Sap30l Sar1b Sarnp Cd36 Scnn1g Scoc Sec61g Sema6d Sepsecs Serinc1 Sertad1 Sestd1 Setmar Sfpq Sftpb
Sfxn3 Sgpl1 Sh3bp5l Sh3glb1 Sh3tc2 Sh3yl1 She Shisa2 Shisa9 Sidt1 Siva1 Six1 Sla2 Slc14a2 Slc16a1 Slc16a9 Slc1a4 Slc25a38 Slc26a1 Slc27a3 Slc2a1 Slc2a13 Slc2a4 Slc35b3 Slc35b4
Slc43a1 Slc45a1 Slc4a1 Slc6a9 Slc9a8 Slitrk5 Smc2 Smox Smpdl3a Smtnl1 Smurf2 Smyd3 Snx22 Snx3 Sorcs1 Sp3 Spata13 Spata21 Spock1 Sppl3 Add1 Srxn1 St3gal1 St3gal4 St8sia1
Steap1 Steap3 Stim2 Stk11 Stk3 Stom Stra8 Stradb Strap Strbp Sugt1 Sulf1 Sumo2 Sun1 Supt4a Sv2c Syf2 Synpo2l Syt1 Syt6 Sytl1 Tacr2 Taf5l Taf8 Taok3
Tatdn2 Tbata Tbc1d1 Tbc1d2 Tbc1d2b Tbx18 Tbx20 Tbxas1 Tcf7l2 Tdrd3 Tekt5 Tet3 Tgm2 Tgm5 Thap3 Thsd7a Tle4 Tlr1 Tlr4 Tm4sf1 Tmc8 Tmcc2 Tmeff2 Tmem114 Tmem123
Tmem131 Tmem154 Tmem184a Tmem200a Tmem98 Tmod2 Tmx1 Tnfrsf14 Tnfrsf21 Tnnc2 Tnrc6b Tom1l1 Tox3 Tpo Tpx2 Trak1 Trdn Treml2 Trim10 Trim23 Trim36 Trim55 Trim62 Trpm1 Trpm6
Trpm8 Tsku Tsnaxip1 Tspan14 Tspan5 Ttc21b Ttf1 Ttll10 Tuba1c Tubb2a Uba3 Ubac1 Ubash3b Ubb Ube2e3 Ubp1 Ucp2 Ufm1 Ugcg Uqcr10 Usp18 Usp21 Usp22 Usp24 Usp25
Usp7 Uvrag Vac14 Vamp5 Vasp Vcpip1 Vdac1 Vill Vipr2 Vopp1 Vps11 Vps13d Vrk1 Vrk2 Vsx1 Wasf3 Wbp2 Wdr1 Wdr26 Wdtc1 Wipf1 Wipi1 Wnt7b Wt1 Wwp2
Xiap Xpr1 Ythdc1 Ywhab Ywhah Yy1 Zbtb16 Zc3h4 Zc3h7b Zcchc7 Zdhhc14 Zdhhc19 Zdhhc6 Zfand6 Zfhx4 Zic3 Znhit6 Sp2

Gene set: KLF1 20508144 ChIP-Seq FETAL-LIVER-ERYTHROID Mouse
Study: PMID:20508144
